Disease: schneckenbecken dysplasia
Species: Rattus norvegicus
Database: Rat Genome Database disease ontology annotations
Description: An osteochondrodysplasia that is characterized by hypoplastic iliac bones, hypoplastic vertebral bodies, short ribs and broad long bones, prenatally lethal, has material basis in homozygous or compound heterozygous mutation in the SLC35D1 gene on chromosome 1p31.
Identifier: DOID:0050775
Synonyms: chondrodysplasia, lethal neonatal, with snail-like pelvis; SHNKND; SLC35D1-related disorder
Parent terms: is a osteochondrodysplasia
Evidence codes: ISO sequence orthology; ISS sequence or structural similarity

Genes annotated directly (1):
- Slc35d1 (solute carrier family 35 member D1): ISO from CTD; ISO from OMIM; ISO from ClinVar PMID:16199547; 1 more
